# MP_INCREASED_LEAN_BODY_MASS

Organism: Mus musculus
Source: MSigDB 2026.2.Mm, Mammalian Phenotype Ontology

greater amount of the fat-free physical bulk or volume of the body including all its components except adipose (fat) tissue

Members (367):
4930591A17Rik, A430005L14Rik, Aars1, Abcb11, Abcc8, Abcd3, Abhd16a, Acbd5, Acot13, Acyp1, Adgra1, Adora1, Adpgk, Adprs, Afg1l, Agl, Alkal2, Ankrd26, Ankrd9, Ap1ar, Ap4e1, Aqp1, Aqp3, Arhgef10l, Arid4b,
Arsj, Atp6ap2, Atp6v1d, Atp8b1, Atpaf1, Auts2, Bcat2, Bhmt, Bnip2, Bscl2, Bzw2, C9orf72, Cacna2d2, Camk1, Cand2, Cavin1, Cbl, Cbx6, Ccdc122, Ccdc127, Ccdc198, Ccdc28a, Ccnd2, Ccny, Cd14,
Cd300ld2, Cd300lg, Cdh10, Cdh23, Ceacam2, Cep112, Chn1, Chsy3, Cibar1, Cidec, Cimip2c, Ckb, Clcnkb, Clec3a, Clpp, Cmtr2, Cnot6l, Cnot7, Cobll1, Col11a2, Col1a1, Commd3, Copb2, Cox7a2, Csmd3,
Ctdspl2, Cyba, Cygb, Cyp27a1, Cyth3, Dact3, Dazap1, Dbn1, Dclk2, Dcun1d3, Ddhd1, Ddr2, Dennd5b, Dhx40, Dipk1a, Dlg4, Dlgap4, Dll1, Dmd, Dmp1, Dnajc14, Dock9, Dop1b, Dpf1, Dppa1,
Dscc1, Duoxa2, Dus2, Dusp26, Dynlrb2, E2f3, Edem1, Efr3b, Ehf, Ehmt1, Elmo1, Elmod1, Elovl6, Emx1, Enam, Ensa, Epb41l1, Epb41l5, Erap1, Erp44, Esrra, Exoc3, Fahd2a, Fam120a, Fam161a,
Fam163a, Fcrl2, Fgf21, Fkbp5, Fnbp1l, Foxp1, Fto, G0s2, Gabra2, Galnt18, Gcgr, Gda, Gdap2, Gkn2, Gmeb2, Gna14, Gnas, Gngt2, Gpld1, Gpr107, Gpr21, Gpr22, Gpr55, Gpr65, Gpr82,
Grb10, Grik1, Gsk3a, Gt(ROSA)26Sor, H2-M5, Has3, Hgsnat, Hspbap1, Htr1b, Ifitm1, Ino80d, Iqcb1, Irgm1, Itch, Izumo1r, Jmjd4, Kbtbd2, Kcnb1, Kcne1, Klf15, Klhl42, Krtap17-1, Lcorl, Ldaf1, Lep,
Leprot, Lingo2, Lmod3, Lonp1, Lrrc41, Lrrn3, Lst1, Ly86, Lyrm2, M1ap, Map3k1, Mc4r, Mchr1, Med23, Megf6, Mettl18, Mettl24, Mgme1, Micu3, Mid1, Mir92b, Mlec, Mlx, Mmaa, Mpzl3,
Mras, Mrpl3, Mstn, Mthfd2l, Mturn, Myl3, Myo6, Naa10, Nadk, Natd1, Ncoa1, Ndufs3, Neurl4, Ninj2, Notum, Npepps, Nrxn1, Nrxn2, Ntrk2, Nucks1, Nudt6, Nup37, Nutm1, Oaf, Ogdh,
Ogt, Orc1, Osbpl3, Otp, Pbx3, Pcdh18, Pcif1, Pcna, Pcsk5, Pde1a, Pdxp, Peak1, Peli1, Pfkm, Phf20l1, Pitpnc1, Pitx3, Plaat3, Plb1, Plcb4, Plin1, Pnlip, Polb, Ppp1r3g, Prdm10,
Prdm4, Prelid2, Prkch, Ptchd1, Ptpn11, Ptpn14, Ptprd, Pum2, Pyy, Rab3ip, Rabl6, Rasgrf1, Rbm22, Rcan1, Rdm1, Reg3d, Resp18, Retreg3, Rlbp1, Rnf10, Ror2, Rrbp1, Rreb1, Rrp36, Rspo1,
Rtkn, Rusc1, Sag, Samt4, Scamp5, Scarb2, Scg5, Secisbp2l, Sel1l2, Selenoh, Sergef, Sertad2, Sgms1, Sh3kbp1, Shisa7, Sik1, Sik3, Skap1, Slc13a5, Slc24a3, Slc25a30, Slc29a3, Slc3a1, Slc51b, Slc6a8,
Slc7a7, Smagp, Snap29, Snap47, Snn, Snx11, Sox21, Spink14, Ssbp2, Ssh2, Stim2, Stx16, Syne2, Synm, Tars3, Tat, Tbc1d7, Tbl1xr1, Tcf7l2, Tex261, Tfap4, Tfeb, Tff1, Tgm6, Tial1,
Tifab, Timm21, Timm50, Tmem115, Tmem125, Tmem18, Tmem248, Tmem260, Tmem42, Tmem72, Tmtc2, Tnks, Trappc9, Trex1, Trim29, Trim39, Ttbk1, Twist1, Uchl1, Umod, Ush1c, Usp15, Usp19, Usp22, Usp31,
Vdr, Vgf, Vil1, Vipr2, Vkorc1l1, Vsig4, Wrap53, Xylb, Ydjc, Zbed6, Zbtb16, Zbtb43, Zfp52, Zfp84, Zhx3, Zranb1, Zswim1

Exact source: MP:0003960
